external encapsulating structure
Caenorhabditis elegans, Gene Ontology annotations

A structure that lies outside the plasma membrane and surrounds the entire cell or cells. This does not include the periplasmic space.

Identifier: GO:0030312
Parent terms: is a cellular anatomical structure; part of extracellular region
Child terms with annotated genes: extracellular matrix (92); solid phase of basement membrane (5); collagenous component of basement membrane (4); non-collagenous component of basement membrane (1); solid phase of interstitial matrix (1)
Aspect: cellular component
Evidence codes: IBA biological aspect of ancestor; IDA direct assay; ISS sequence or structural similarity

Genes annotated directly (3):
- cpg-1 (Chondroitin proteoglycan 1): is active in, IBA | located in, IDA (part of eggshell) PMID:22908315
- bli-2 (Nematode cuticle collagen N-terminal domain-containing protein): located in, ISS PMID:10637627
- cpg-2 (Chondroitin proteoglycan-2): is active in, IBA | located in, IDA (part of eggshell) PMID:22908315

Genes annotated directly: is active in, IBA (4):
- C39D10.7 (Chitin-binding type-2 domain-containing protein)
- cbd-1 (Chitin-binding domain protein cbd-1)
- R02F2.4 (Chitin-binding type-2 domain-containing protein)
- ule-1 (Chitin-binding type-2 domain-containing protein)

Further genes annotated to more specific terms (92):
adt-1, adt-2, adt-3, agr-1, B0393.5, bli-1, C16E9.1, C18H7.1, C48E7.6, cdh-3, cle-1, col-115, col-135, col-19, col-99, cpz-1, cri-2, crld-1, cut-1, cut-2, cut-6, dig-1, dpy-13, dpy-5, dpy-7,
elks-1, emb-9, ensh-1, epi-1, F23B12.4, F26E4.3, F26E4.7, fbl-1, fdr-1, gon-1, gpn-1, grd-1, grd-11, grd-2, hog-1, hse-5, itx-1, lam-1, lam-2, lam-3, lec-1, lect-2, let-2, let-268, lon-2,
lon-3, lon-8, mec-9, mig-17, mig-18, mig-6, mua-3, mup-4, nid-1, ost-1, pat-3, pxf-1, pxn-1, pxn-2, qua-1, rol-6, skpo-2, spon-1, sqt-3, suro-1, T15B7.1, T19D12.6, timp-1, tln-1, unc-52,
unc-6, VC5.2, wrt-1, wrt-2, wrt-4, wrt-6, wrt-7, wrt-8, wrt-9, Y43C5A.2, Y50D7A.13, zmp-1, zmp-2, zmp-3, zmp-4, zmp-5, zmp-6
